# DNA-methyltransferase activity

Organism: Homo sapiens
Source: miEAA, miRPathDB GO Molecular function mature

microRNAs (8):
hsa-miR-29c-5p, hsa-miR-200b-3p, hsa-miR-200c-3p, hsa-miR-369-5p, hsa-miR-29c-3p, hsa-miR-29b-3p, hsa-miR-29a-3p, hsa-miR-148a-3p
